chemical compound accumulation: decreased (sphingolipid)
Saccharomyces cerevisiae S288C, Saccharomyces Genome Database phenotype annotations

Parent terms: is a chemical compound accumulation: decreased

Genes whose perturbation gives this phenotype (4):
- TSC3 (Tsc3p): null, classical genetics, during diauxic shift PMID:23286903
- VRG4 (GDP-mannose transporter): unspecified, classical genetics PMID:9395539
- ELO2 (fatty acid elongase ELO2): null, classical genetics, reduced levels of complex sphingolipids in the null mutant relative to wt PMID:28745545
- ELO3 (fatty acid elongase ELO3): null, classical genetics, reduced levels of complex sphingolipids in the null mutant relative to wt PMID:28745545
